Organism: Dictyostelium discoideum
Source: Gene Ontology annotations
Aspect: biological process
Evidence codes: IMP mutant phenotype

Genes annotated directly (1):
- gefM (Ras guanine nucleotide exchange factor): acts upstream of or within, IMP PMID:16336640

GO term: positive regulation of calcium-mediated signaling
Any process that activates or increases the frequency, rate or extent of calcium-mediated signaling.
Identifier: GO:0050850
Synonyms: positive regulation of calcium-mediated signalling; up regulation of calcium-mediated signaling; up-regulation of calcium-mediated signaling; upregulation of calcium-mediated signaling
Parent terms: is a regulation of calcium-mediated signaling; is a positive regulation of intracellular signal transduction
Regulates: positively regulates calcium-mediated signaling
